postsynaptic membrane
Danio rerio, Gene Ontology annotations

A specialized area of membrane facing the presynaptic membrane on the tip of the nerve ending and separated from it by a minute cleft (the synaptic cleft). Neurotransmitters cross the synaptic cleft and transmit the signal to the postsynaptic membrane.

Identifier: GO:0045211
Synonyms: post-synaptic membrane
Parent terms: is a synaptic membrane; part of postsynapse
Child terms with annotated genes: postsynaptic specialization membrane (73)
Aspect: cellular component
Evidence codes: IBA biological aspect of ancestor; IEA electronic annotation; ISS sequence or structural similarity

Genes annotated directly (3):
- chrna1 (cholinergic receptor nicotinic alpha 1 subunit): is active in, IBA | located in, IEA; ISS
- glra1 (glycine receptor, alpha 1): located in, IEA; ISS
- scrib (scribble planar cell polarity protein): colocalizes with, ISS; IBA

Genes annotated directly: located in, IEA (101):
adgrl3.1, ank2a, ank2b, ank3a, ank3b, asic1a, asic1b, asic1c, chrm1a, chrm2b, chrm3a, chrm3b, chrm4a, chrm4b, chrm5a, chrm5b, chrna10a, chrna10b, chrna3, chrna9a, chrna9b, chrnb1l, chrnb2, chrnb4, chrnb5a,
chrnb5b, chrne, chrng, clstn2b, dmd, faim2b, gabbr1b, gabbr2, gabra1, gabra2a, gabra2b, gabra3, gabra5, gabra6a, gabra6b, gabrb2a, gabrb2b, gabrb4, gabrg1, gabrg2, gabrg3, gabrr1, gabrr2a, gabrr2b, gabrr3b,
glra3, glra4a, glra4b, glrba, gpr158a, gpr158b, gpr179, gria2a, gria2b, gria3a, gria3b, gria4b, grid1a, grid1b, grid2ipb, grik1a, grik1b, grik2, grik3, grik4, grik5, grik6, grin1a, grin1b, grin2aa,
grin2ab, grin2ba, grin2bb, grin2ca, grin2cb, grin2da, grin2db, grin3a, grin3ba, grin3bb, grm1a, htr3a, kcnb1, lrrtm1, lrrtm2, lrrtm4l1, lrrtm4l2, pcdh8.1, pycr1a, rph3ab, si:cabz01090165.1, si:ch211-251b21.1, si:ch211-264f5.8, tenm2a, tenm2b,
utrn

Genes annotated directly: located in, ISS; IEA (8):
srgap2, clstn1, clstn2a, grid2, atad1b, atad1a, clstn3, zc4h2

Genes annotated directly: is active in, IBA (14):
caly, cspg5a, kcnc1b, kcnc3b, kcnd1, kcnd3, kcnma1a, prrt1, shisa7a, shisa7b, shisa9a, shisa9b, si:ch73-334d15.4, slc8a2b

Genes annotated directly: is active in, IBA | located in, IEA (10):
chrna11, chrna2b, chrna4a, chrna8, gabrb1, gabrb3, gphna, gphnb, kcnd2, kctd12b

Genes annotated directly: colocalizes with, IBA (4):
erbin, lrrc7, shank2b, shank3b

Further genes annotated to more specific terms (37):
- cacng8a (calcium voltage-gated channel auxiliary subunit gamma 8a)
- cacng8b (calcium voltage-gated channel auxiliary subunit gamma 8b)
- lrrc4cb (leucine rich repeat containing 4C, genome duplicate b)
- neto2a (neuropilin (NRP) and tolloid (TLL)-like 2a)
- grm1b (glutamate metabotropic receptor 1b)
- cacng4b (calcium voltage-gated channel auxiliary subunit gamma 4b)
- slitrk1 (SLIT and NTRK like family member 1)
- abhd17c (abhydrolase domain containing 17C, depalmitoylase)
- cacng5a (calcium voltage-gated channel auxiliary subunit gamma 5a)
- nlgn4xa (neuroligin 4 X-linked a)
- abhd17aa (abhydrolase domain containing 17A, depalmitoylase a)
- elfn2a (extracellular leucine rich repeat and fibronectin type III domain containing 2a)
- lrrc4bb (leucine rich repeat containing 4Bb)
- lrrc4.1 (leucine rich repeat containing 4.1)
- iqsec3a (IQ motif and Sec7 domain ArfGEF 3a)
- iqsec3b (IQ motif and Sec7 domain ArfGEF 3b)
- dlg1a (discs large MAGUK scaffold protein 1a)
- lrrc4ba (leucine rich repeat containing 4Ba)
- dagla (diacylglycerol lipase, alpha)
- abhd17ab (abhydrolase domain containing 17A, depalmitoylase b)
- cacng7a (calcium voltage-gated channel auxiliary subunit gamma 7a)
- elfn1a (extracellular leucine rich repeat and fibronectin type III domain containing 1a)
- dlg2 (discs large MAGUK scaffold protein 2)
- cacng3b (calcium voltage-gated channel auxiliary subunit gamma 3b)
- sorcs2 (sortilin-related VPS10 domain containing receptor 2)
- elfn1b (extracellular leucine rich repeat and fibronectin type III domain containing 1b)
- cacng2b (calcium voltage-gated channel auxiliary subunit gamma 2b)
- slitrk3b (SLIT and NTRK-like family, member 3b)
- cacna1c (calcium voltage-gated channel subunit alpha1 C)
- lrrc4.2 (leucine rich repeat containing 4.2)
- plppr4a (phospholipid phosphatase related 4a)
- dlg1b (discs large MAGUK scaffold protein 1b)
- adam22 (ADAM metallopeptidase domain 22)
- neto2b (neuropilin (NRP) and tolloid (TLL)-like 2b)
- dlg4b (discs large MAGUK scaffold protein 4b)
- nlgn2a (neuroligin 2a)
- neto1l (neuropilin (NRP) and tolloid (TLL)-like 1, like)
